# humanin receptor complex

Organism: Macaca mulatta
Source: Gene Ontology annotations
Aspect: cellular component
Evidence codes: IEA electronic annotation

A protein complex that acts as a receptor for the neuroprotective peptide humanin (HN). In humans the receptor complex is a trimer composed of CNTFR, IL6ST and IL27RA. HN binding to IL27RA and CNTFR induces oligomerization of the three subunits.

Genes annotated directly (3):
- CNTFR (ciliary neurotrophic factor receptor): part of, IEA
- IL27RA (interleukin 27 receptor subunit alpha): part of, IEA
- IL6ST (interleukin 6 cytokine family signal transducer): part of, IEA

Identifier: GO:7770013
Synonyms: HN receptor complex
Parent terms: is a plasma membrane signaling receptor complex
